# Blast Injuries

Organism: Rattus norvegicus
Source: Rat Genome Database disease ontology annotations
Evidence codes: IEP expression pattern

Injuries resulting when a person is struck by particles impelled with violent force from an explosion. Blast causes pulmonary concussion and hemorrhage, laceration of other thoracic and abdominal viscera, ruptured ear drums, and minor effects in the central nervous system. (From Dorland, 27th ed)

Genes annotated directly (1):
- App (amyloid beta precursor protein): IEP PMID:24224042

Identifier: DOID:9001111
Synonyms: Blast Injury
Parent terms: is a Barotrauma
